# KIAA0930

Organism: Homo sapiens
Source: miEAA, miRTarBase mature

microRNAs (62):
hsa-miR-143-3p hsa-let-7e-5p hsa-miR-6778-3p hsa-let-7f-5p hsa-let-7c-5p hsa-miR-1294 hsa-miR-500b-3p hsa-miR-5190 hsa-miR-1234-3p hsa-miR-6802-5p hsa-miR-3198 hsa-miR-324-3p hsa-miR-8055 hsa-miR-202-3p hsa-miR-523-3p hsa-let-7d-5p hsa-miR-4500 hsa-miR-653-3p hsa-miR-4482-3p hsa-miR-198 hsa-miR-6514-5p hsa-let-7g-5p hsa-miR-215-3p hsa-miR-3617-3p hsa-miR-4775
hsa-miR-4534 hsa-miR-4294 hsa-miR-6835-3p hsa-miR-4770 hsa-miR-34c-3p hsa-miR-8082 hsa-miR-4690-3p hsa-miR-590-3p hsa-miR-330-3p hsa-miR-4458 hsa-let-7a-5p hsa-miR-1913 hsa-miR-593-3p hsa-miR-411-5p hsa-miR-3128 hsa-miR-6088 hsa-miR-6773-3p hsa-let-7b-5p hsa-miR-4309 hsa-miR-6879-3p hsa-miR-1289 hsa-miR-98-5p hsa-miR-4707-3p hsa-miR-5685 hsa-miR-4267
hsa-miR-7107-5p hsa-let-7i-5p hsa-miR-186-3p hsa-miR-7159-3p hsa-miR-4708-5p hsa-miR-124-3p hsa-miR-6815-5p hsa-miR-129-5p hsa-miR-6865-5p hsa-miR-18a-3p hsa-miR-4735-5p hsa-miR-150-5p
